GO term: zonula adherens assembly
Species: Homo sapiens
Database: Gene Ontology annotations
Description: Assembly of the zonula adherens, a cell-cell adherens junction which forms a continuous belt near the apex of epithelial cells.
Identifier: GO:0045186
Parent terms: is a adherens junction assembly; part of apical junction assembly
Aspect: biological process
Evidence codes: IMP mutant phenotype

Genes annotated directly (1):
- ABI2 (abl interactor 2): involved in, IMP PMID:15572692
